# compartment syndrome

Organism: Homo sapiens
Source: Rat Genome Database disease ontology annotations
Evidence codes: EXP inferred from experiment

Conditions in which increased pressure within a limited space compromises the BLOOD CIRCULATION and function of tissue within that space. Some of the causes of increased pressure are TRAUMA, tight dressings, HEMORRHAGE, and exercise. Sequelae include nerve compression (NERVE COMPRESSION SYNDROMES); PARALYSIS; and ISCHEMIC CONTRACTURE.

Genes annotated directly (1):
- HPX (hemopexin): EXP from CTD PMID:14500188

Further genes annotated to more specific terms (1):
HMOX1

Identifier: DOID:682
Synonyms: compartmental syndrome; compartment syndromes
Parent terms: is a muscular disease; is a vascular disease; is a syndrome; is a ischemia
Child terms with annotated genes: anterior compartment syndrome (1)
